Organism: Xenopus tropicalis
Source: Gene Ontology annotations
Aspect: molecular function
Evidence codes: IBA biological aspect of ancestor; IEA electronic annotation

Genes annotated directly (4):
- st3gal1 (ST3 beta-galactoside alpha-2,3-sialyltransferase 1): enables, IEA
- st3gal4 (ST3 beta-galactoside alpha-2,3-sialyltransferase 4): enables, IEA; IBA
- st3gal2 (ST3 beta-galactoside alpha-2,3-sialyltransferase 2 gene 1): enables, IEA
- st3gal8 (ST3 beta-galactoside alpha-2,3-sialyltransferase 8): enables, IEA

GO term: beta-D-galactosyl-(1->3)-N-acetyl-beta-D-galactosaminide alpha-2,3- sialyltransferase activity
Catalysis of the reaction: beta-D-galactosyl-(1->3)-N-acetyl-beta-D-galactosaminyl derivative + CMP-N-acetyl-beta-neuraminate = N-acetyl-alpha-neuraminyl-(2->3)-beta-D-galactosyl-(1->3)-N-acetyl-beta-D-galactosaminyl derivative + CMP + H+.
Identifier: GO:0047288
Synonyms: monosialoganglioside sialyltransferase
Parent terms: is a sialyltransferase activity
